mmu-miR-873a-5p
Mus musculus, DIANA-TarBase v9

Targets supported by HITS-CLIP (3):
- Acads (acyl-Coenzyme A dehydrogenase, short chain)
- Fzd5 (frizzled class receptor 5)
- Zmiz1 (zinc finger, MIZ-type containing 1)
